cellular response to oxidative stress
Drosophila melanogaster, Gene Ontology annotations

Any process that results in a change in state or activity of a cell (in terms of movement, secretion, enzyme production, gene expression, etc.) as a result of oxidative stress, a state often resulting from exposure to high levels of reactive oxygen species, e.g. superoxide anions, hydrogen peroxide (H2O2), and hydroxyl radicals.

Identifier: GO:0034599
Parent terms: is a response to oxidative stress; is a cellular response to chemical stress
Child terms with annotated genes: cellular response to reactive oxygen species (15)
Aspect: biological process
Evidence codes: IBA biological aspect of ancestor; IDA direct assay; IEA electronic annotation; IEP expression pattern; IGI genetic interaction; IMP mutant phenotype

Genes annotated directly (21):
- Atg1 (Autophagy-related 1): involved in, IDA PMID:19540338; IMP PMID:19540338
- Atg18b (Autophagy-related 18b): involved in, IDA PMID:19540338
- Atg9 (Autophagy-related 9): involved in, IMP PMID:24268699
- bsk (basket): involved in, IMP PMID:19540338
- CG5056 (uncharacterized protein): involved in, IMP PMID:39164296
- Chchd2 (Coiled-coil-helix-coiled-coil-helix domain containing 2): involved in, IMP PMID:28589937
- foxo (forkhead box, sub-group O): involved in, IMP PMID:12908874; IEA
- GLaz (Glial Lazarillo): involved in, IMP PMID:16581512; IMP PMID:16581513; IDA PMID:18458334
- Gtpx (Glutathione peroxidase homolog with thioredoxin peroxidase activity): involved in, IDA PMID:17098255; IBA
- Idh (Isocitrate dehydrogenase): involved in, IMP PMID:28827794
- Lon (Lon protease): involved in, IEA
- MsrA (Methionine sulfoxide reductase A): involved in, IEP PMID:20655917; IBA
- MTF-1 (Metal response element-binding Transcription Factor-1): involved in, IMP PMID:18775584
- Ogg1 (8-oxoguanine DNA glycosylase): involved in, IMP PMID:26119662
- Prx5 (Peroxiredoxin 5): involved in, IEA; IBA
- puc (puckered): involved in, IDA PMID:19540338
- sesB (stress-sensitive B): involved in, IMP PMID:20009008
- Thor (thor): involved in, IGI with Chchd2 PMID:28589937
- TotA (Turandot A): involved in, IEP PMID:11409894
- TotX (Turandot X): involved in, IEP PMID:11409894
- TotZ (Turandot Z): involved in, IEP PMID:11409894

Genes annotated directly: involved in, IBA (4):
- Grx1 (Glutaredoxin 1)
- Srx (Sulfiredoxin)
- Grx1t (Glutaredoxin 1, testis-specific)
- Gpxl (Glutathione peroxidase-like)

Further genes annotated to more specific terms (13):
- Prx2 (Peroxiredoxin 2)
- Sirup (Starvation-upregulated protein)
- Rsod (Related to Sod)
- Ccs (Copper chaperone for superoxide dismutase)
- Prx1 (Peroxiredoxin 1)
- p38b (p38b MAP kinase)
- p38a (p38a MAP kinase)
- Sod2 (Superoxide dismutase 2 (Mn))
- Sod1 (Superoxide dismutase 1)
- rl (rolled)
- dj-1beta (dj-1beta)
- Sod3 (Superoxide dismutase 3)
- CG30487 (uncharacterized protein)
